CAMBINOL
Homo sapiens, DGIdb

Targets (6):
- CBX1 (chromobox 1): DTC
- SIRT1 (sirtuin 1): TTD
- TSHR (thyroid stimulating hormone receptor): DTC
- HSD17B10 (hydroxysteroid 17-beta dehydrogenase 10): DTC
- VDR (vitamin D receptor): DTC
- RGS4 (regulator of G protein signaling 4): DTC
